Organism: Rattus norvegicus
Source: Gene Ontology annotations
Aspect: cellular component
Evidence codes: IBA biological aspect of ancestor; IDA direct assay; IEA electronic annotation; ISO sequence orthology; ISS sequence or structural similarity

Genes annotated directly (8):
- Apbb1 (amyloid beta precursor protein binding family B member 1): located in, IDA PMID:12843239
- App (amyloid beta precursor protein): located in, IDA PMID:12843239
- C9orf72 (C9orf72, member of C9orf72-SMCR8 complex): located in, ISS; IEA; ISO
- Cntnap2 (contactin associated protein 2): located in, IEA
- Dlg1 (discs large MAGUK scaffold protein 1): located in, IEA
- Mapt (microtubule-associated protein tau): located in, IDA (part of cerebellar neuron; existence overlaps neuron development) PMID:2509111; IDA PMID:8795614
- Tiam1 (TIAM Rac1 associated GEF 1): located in, IDA PMID:11264310
- Trim46 (tripartite motif-containing 46): is active in, IBA | located in, IDA (part of sensory neuron of dorsal root ganglion; part of CA1 field of hippocampus) PMID:28426968; IEA; ISO

Shown not to apply (1):
Map2

Further genes annotated to more specific terms (93):
Mgll, Kcnab3, Lgi1, Cck, Map1b, Mag, Scn2a, Slc1a2, Nrcam, Kcnq3, Hapln2, Pard3, Adam22, Kcnk4, Ucn3, Adora1, Robo2, Myo1d, Clcn2, Cnga3, Scn9a, Kcnc2, Slitrk1, Ermn, Robo1,
Dag1, Crhr2, Cadm1, Tubb4a, Tubb5, Bcan, Dlg4, Kcnh1, Scn1a, Cdh1, Map1a, Kcnab1, Kcnj11, Prickle2, Kcnq2, Dbh, Sptbn1, Lgi3, Cntn2, Kcnc3, Nav1, Tubb3, Gjc2, Ucn, Map2,
Epb41l3, Camk2d, Mbp, Lrrc7, Sirt2, Spock1, Cldn5, Chrna7, Cd40, Crh, Atp1a3, Kcnc1, Cntnap1, Gabbr1, Bin1, Mapk8ip3, Scn8a, Sptan1, Tubb4b, Trpm7, Dlg2, Kcna2, Sptbn4, Thy1, Myoc,
Scn2b, Ache, Kcna4, Crhbp, Pnmt, Kcnk2, Kcnab2, Adora2a, Ank1, Dagla, Kcna1, Ncmap, Tubb6, Nfasc, Scn1b, Tnfrsf1b, Ank3, Dnm1

GO term: main axon
The main axonal trunk, as opposed to the collaterals; i.e., excluding collaterals, terminal, spines, or dendrites.
Identifier: GO:0044304
Synonyms: axon trunk
Parent terms: is a cellular anatomical structure; part of axon
Child terms with annotated genes: axolemma (22); node of Ranvier (23); internode region of axon (8); paranode region of axon (16); axon initial segment (31); varicosity (17); juxtaparanode region of axon (13)
